Organism: Saccharomyces cerevisiae S288C
Source: Saccharomyces Genome Database phenotype annotations

Genes whose perturbation gives this phenotype (4):
- CKA1 (casein kinase 2 catalytic subunit CKA1): null, classical genetics PMID:29938647
- GAL11 (Gal11p): reduction of function, classical genetics PMID:35369708
- HAA1 (Haa1p): overexpression, classical genetics PMID:22961896
- SCH9 (serine/threonine protein kinase SCH9): null, classical genetics PMID:29938647

Phenotype: acid pH resistance: increased (acetic acid)
Parent terms: is a acid pH resistance: increased
